Gene set: LINC00656
Species: Homo sapiens
Database: Enrichr library lncHUB lncRNA Co-Expression
Set type: genes whose expression correlates most with the named gene across public RNA-seq samples
Resource: https://amp.pharm.mssm.edu/lnchub/

Genes (100):
- ABCA3 (ATP binding cassette subfamily A member 3)
- ACVRL1 (activin A receptor like type 1)
- ADAMTSL4 (ADAMTS like 4)
- ADGRD1 (adhesion G protein-coupled receptor D1)
- ADPRH (ADP-ribosylarginine hydrolase)
- ADRB2 (adrenoceptor beta 2)
- AGER (advanced glycosylation end-product specific receptor)
- ALOX5AP (arachidonate 5-lipoxygenase activating protein)
- ANKRD29 (ankyrin repeat domain 29)
- C10orf67 (chromosome 10 open reading frame 67)
- C1orf162 (chromosome 1 open reading frame 162)
- C5AR1 (complement C5a receptor 1)
- CACNA2D2 (calcium voltage-gated channel auxiliary subunit alpha2delta 2)
- CARD6 (caspase recruitment domain family member 6)
- CASS4 (Cas scaffold protein family member 4)
- CAV1 (caveolin 1)
- CAV2 (caveolin 2)
- CAVIN2 (caveolae associated protein 2)
- CD101 (CD101 molecule)
- CD300C (CD300c molecule)
- CD300LF (CD300 molecule like family member f)
- CD68 (CD68 molecule)
- CD93 (CD93 molecule)
- CLIC5 (CLIC family member 5)
- COL6A6 (collagen type VI alpha 6 chain)
- CYP4B1 (cytochrome P450 family 4 subfamily B member 1)
- DLC1 (DLC1 Rho GTPase activating protein)
- DOK2 (docking protein 2)
- DPEP2 (dipeptidase 2)
- DRAM1 (DNA damage regulated autophagy modulator 1)
- EMP2 (epithelial membrane protein 2)
- EPAS1 (endothelial PAS domain protein 1)
- FCGR2A (Fc gamma receptor IIa)
- FCN3 (ficolin 3)
- FKBP15 (FKBP prolyl isomerase family member 15)
- FLVCR2 (FLVCR choline and putative heme transporter 2)
- FMO2 (flavin containing dimethylaniline monoxygenase 2)
- FPR1 (formyl peptide receptor 1)
- FPR2 (formyl peptide receptor 2)
- GPIHBP1 (glycosylphosphatidylinositol anchored high density lipoprotein binding protein 1)
- GRK5 (G protein-coupled receptor kinase 5)
- HCAR2 (hydroxycarboxylic acid receptor 2)
- HIGD1B (HIG1 hypoxia inducible domain family member 1B)
- HK3 (hexokinase 3)
- ICAM1 (intercellular adhesion molecule 1)
- IFNGR1 (interferon gamma receptor 1)
- IL7R (interleukin 7 receptor)
- INMT (indolethylamine N-methyltransferase)
- JDP2 (Jun dimerization protein 2)
- LAMP3 (lysosome associated membrane protein 3)
- LILRA5 (leukocyte immunoglobulin like receptor A5)
- LILRB3 (leukocyte immunoglobulin like receptor B3)
- LMO7 (LIM domain 7)
- LRRC36 (leucine rich repeat containing 36)
- LTA4H (leukotriene A4 hydrolase)
- MARCO (macrophage receptor with collagenous structure)
- MCEMP1 (mast cell expressed membrane protein 1)
- MRC1 (mannose receptor C-type 1)
- MS4A4A (membrane spanning 4-domains A4A)
- MSR1 (macrophage scavenger receptor 1)
- N4BP1 (NEDD4 binding protein 1)
- NCF2 (neutrophil cytosolic factor 2)
- NCKAP5 (NCK associated protein 5)
- NDNF (neuron derived neurotrophic factor)
- NLRC4 (NLR family CARD domain containing 4)
- OLR1 (oxidized low density lipoprotein receptor 1)
- OR6K3 (olfactory receptor family 6 subfamily K member 3)
- OSCAR (osteoclast associated Ig-like receptor)
- PALM2AKAP2 (PALM2 and AKAP2 fusion)
- PRX (periaxin)
- RETN (resistin)
- RGCC (regulator of cell cycle)
- ROS1 (ROS proto-oncogene 1, receptor tyrosine kinase)
- RTKN2 (rhotekin 2)
- SDR16C5 (short chain dehydrogenase/reductase family 16C member 5)
- SELPLG (selectin P ligand)
- SFTPA1 (surfactant protein A1)
- SFTPA2 (surfactant protein A2)
- SFTPC (surfactant protein C)
- SFTPD (surfactant protein D)
- SIGLEC1 (sialic acid binding Ig like lectin 1)
- SLC11A1 (solute carrier family 11 member 1)
- SLC39A8 (solute carrier family 39 member 8)
- SLC6A4 (solute carrier family 6 member 4)
- SOX7 (SRY-box transcription factor 7)
- SPI1 (Spi-1 proto-oncogene)
- STX11 (syntaxin 11)
- SUSD2 (sushi domain containing 2)
- SYT15 (synaptotagmin 15)
- TBC1D2 (TBC1 domain family member 2)
- TBX4 (T-box transcription factor 4)
- TCF21 (transcription factor 21)
- TGFBR2 (transforming growth factor beta receptor 2)
- THBD (thrombomodulin)
- THSD1 (thrombospondin type 1 domain containing 1)
- TREM1 (triggering receptor expressed on myeloid cells 1)
- TYROBP (transmembrane immune signaling adaptor TYROBP)
- VEGFD (vascular endothelial growth factor D)
- VSIG4 (V-set and immunoglobulin domain containing 4)
- WWC2 (WW and C2 domain containing 2)
